microRNA set: chondroitin-glucuronate 5-epimerase activity (GO:0047757)
Species: Homo sapiens
Database: miEAA, GO Annotations indirect mature

microRNAs (98):
hsa-miR-124-3p, hsa-miR-1251-3p, hsa-miR-1255b-2-3p, hsa-miR-1273h-5p, hsa-miR-1285-3p, hsa-miR-129-5p, hsa-miR-1304-5p, hsa-miR-1305, hsa-miR-144-5p, hsa-miR-149-3p, hsa-miR-153-5p, hsa-miR-186-3p, hsa-miR-186-5p, hsa-miR-196a-3p, hsa-miR-19a-3p, hsa-miR-19b-3p, hsa-miR-21-5p, hsa-miR-2113, hsa-miR-25-5p, hsa-miR-3065-5p, hsa-miR-3074-5p, hsa-miR-30b-3p, hsa-miR-30c-1-3p, hsa-miR-30c-2-3p, hsa-miR-3122,
hsa-miR-3133, hsa-miR-3161, hsa-miR-3187-5p, hsa-miR-3197, hsa-miR-335-3p, hsa-miR-338-3p, hsa-miR-3609, hsa-miR-3689a-3p, hsa-miR-3689b-3p, hsa-miR-3689c, hsa-miR-370-3p, hsa-miR-383-5p, hsa-miR-3913-5p, hsa-miR-4282, hsa-miR-4291, hsa-miR-431-5p, hsa-miR-4310, hsa-miR-4477a, hsa-miR-450a-1-3p, hsa-miR-4696, hsa-miR-4711-3p, hsa-miR-4726-3p, hsa-miR-4728-5p, hsa-miR-4733-5p, hsa-miR-4744,
hsa-miR-4793-3p, hsa-miR-5008-5p, hsa-miR-510-3p, hsa-miR-5189-5p, hsa-miR-520g-3p, hsa-miR-520h, hsa-miR-541-3p, hsa-miR-548ah-5p, hsa-miR-592, hsa-miR-595, hsa-miR-597-5p, hsa-miR-599, hsa-miR-603, hsa-miR-607, hsa-miR-612, hsa-miR-627-3p, hsa-miR-629-3p, hsa-miR-6507-5p, hsa-miR-6512-3p, hsa-miR-6513-5p, hsa-miR-654-5p, hsa-miR-661, hsa-miR-6720-5p, hsa-miR-6721-5p, hsa-miR-6759-3p,
hsa-miR-6765-5p, hsa-miR-6776-3p, hsa-miR-6779-5p, hsa-miR-6780a-5p, hsa-miR-6785-5p, hsa-miR-6788-5p, hsa-miR-6799-5p, hsa-miR-6844, hsa-miR-6860, hsa-miR-6883-5p, hsa-miR-6893-3p, hsa-miR-7106-5p, hsa-miR-7152-5p, hsa-miR-7157-5p, hsa-miR-766-3p, hsa-miR-7703, hsa-miR-7977, hsa-miR-8055, hsa-miR-8064, hsa-miR-8485, hsa-miR-873-3p, hsa-miR-887-5p, hsa-miR-939-3p
